# Fibrosis

Organism: Homo sapiens
Source: miEAA, miRWalk Diseases mature

microRNAs (32):
- hsa-miR-199a-5p
- hsa-miR-324-5p
- hsa-miR-326
- hsa-miR-98-5p
- hsa-miR-26a-5p
- hsa-let-7i-5p
- hsa-miR-216a-5p
- hsa-miR-155-5p
- hsa-miR-125a-5p
- hsa-miR-21-5p
- hsa-miR-29b-3p
- hsa-miR-372-3p
- hsa-miR-200a-3p
- hsa-miR-208a-3p
- hsa-miR-16-5p
- hsa-let-7f-5p
- hsa-miR-199b-5p
- hsa-miR-125b-5p
- hsa-miR-224-5p
- hsa-miR-18a-5p
- hsa-miR-222-3p
- hsa-miR-199a-3p
- hsa-miR-373-3p
- hsa-miR-126-3p
- hsa-miR-195-5p
- hsa-miR-221-3p
- hsa-let-7d-5p
- hsa-miR-22-3p
- hsa-let-7g-5p
- hsa-miR-217-5p
- hsa-miR-29a-3p
- hsa-miR-1-3p
